Pathway: sumoylation pathway
Species: Rattus norvegicus
Database: Rat Genome Database Pathway Ontology annotations
Description: A pathway of protein modification via conjugation with SUMO (small ubiquitin-related modifier). SUMOylation does not target proteins to the proteasome, rather it targets proteins to particular cellular compartments.
Identifier: PW:0000416
Parent terms: is a protein modification pathway via conjugation with ubiquitin and ubiqutin-like molecules
Evidence codes: IDA direct assay

Genes annotated directly (3):
- Pias3 (protein inhibitor of activated STAT, 3): IDA PMID:17486098
- Sumo1 (small ubiquitin-like modifier 1): IDA PMID:17486098
- Ube2i (ubiquitin-conjugating enzyme E2I): IDA PMID:17486098
